Gepirone
Homo sapiens, Enrichr library IDG Drug Targets 2022

Set type: protein targets of a drug or compound
Resource: https://drugcentral.org/

Genes (9):
ADRA1A, ADRA1B, ADRA1D, DRD2, HTR1A, HTR1B, HTR1D, HTR1F, HTR2A
